Organism: Mus musculus
Source: Alliance of Genome Resources disease annotations
Evidence codes: IEA electronic annotation

Associated genes (1):
- Ush2a (usherin): implicated via orthology, IEA based on USH2A (Hsa)

Disease: retinitis pigmentosa 39
A retinitis pigmentosa that has material basis in mutation in the USH2A gene on chromosome 1q41.
Identifier: DOID:0110360
Synonyms: RP39
Parent terms: is a retinitis pigmentosa
